spinal cord motor neuron cell fate specification
Xenopus tropicalis, Gene Ontology annotations

The process in which a cell becomes capable of differentiating autonomously into a motor neuron in an environment that is neutral with respect to the developmental pathway.

Identifier: GO:0021520
Parent terms: is a neuron fate specification; part of spinal cord motor neuron differentiation
Aspect: biological process
Evidence codes: IBA biological aspect of ancestor; IEA electronic annotation

Genes annotated directly (5):
- mnx1 (motor neuron and pancreas homeobox 1): acts upstream of or within, IEA | involved in, IBA
- ventx2 (VENT homeobox 2 gene 1): acts upstream of or within, IEA
- lmo4 (LIM domain only 4, gene 1): involved in, IBA
- ventx2.2 (VENT homeobox 2, gene 2): acts upstream of or within, IEA
- LOC100486032 (motor neuron and pancreas homeobox protein 1-like): acts upstream of or within, IEA | involved in, IBA
